Organism: Homo sapiens
Source: miEAA, GO Annotations indirect mature

microRNAs (2):
- hsa-miR-98-5p
- hsa-miR-155-5p

microRNA set: ketoreductase activity (GO:0045703)
